Set: myositis
Species: Homo sapiens
Database: Harmonizome dataset GeneRIF Biological Term Annotations
Description: An inflammatory process affecting the skeletal muscles. Causes include infections, injuries, and autoimmune disorders.. Inflammation of a muscle or muscle tissue. (Experimental Factor Ontology, EFO_0000783)
Set type: biological term
Association: gene-biological term associations from literature-supported statements describing functions of genes
Measurement: association by literature curation

Genes (48):
- ABCC11 (ATP binding cassette subfamily C member 11)
- ACVR1 (activin A receptor type 1)
- ANG (angiogenin)
- APBB1 (amyloid beta precursor protein binding family B member 1)
- APOE (apolipoprotein E)
- APP (amyloid beta precursor protein)
- BACE1 (beta-secretase 1)
- BACE2 (beta-secretase 2)
- CAPN3 (calpain 3)
- CD36 (CD36 molecule (CD36 blood group))
- CD47 (CD47 molecule)
- CKM (creatine kinase, M-type)
- CST3 (cystatin C)
- DEFB103B (defensin beta 103B)
- EMD (emerin)
- FBXO32 (F-box protein 32)
- FOXO3 (forkhead box O3)
- GSN (gelsolin)
- HARS1 (histidyl-tRNA synthetase 1)
- HLA-DRB1 (major histocompatibility complex, class II, DR beta 1)
- HLA-DRB3 (major histocompatibility complex, class II, DR beta 3)
- IFNG (interferon gamma)
- IL1RAPL2 (interleukin 1 receptor accessory protein like 2)
- IL2RA (interleukin 2 receptor subunit alpha)
- IL5 (interleukin 5)
- LILRB1 (leukocyte immunoglobulin like receptor B1)
- LMNA (lamin A/C)
- MAP1LC3A (microtubule associated protein 1 light chain 3 alpha)
- MMP9 (matrix metallopeptidase 9)
- NOG (noggin)
- NOTCH4 (notch receptor 4)
- PRG2 (proteoglycan 2, pro eosinophil major basic protein)
- RUVBL1 (RuvB like AAA ATPase 1)
- RUVBL2 (RuvB like AAA ATPase 2)
- S100A9 (S100 calcium binding protein A9)
- SDC2 (syndecan 2)
- SLC25A4 (solute carrier family 25 member 4)
- SQSTM1 (sequestosome 1)
- TARDBP (TAR DNA binding protein)
- THBS1 (thrombospondin 1)
- TNFSF10 (TNF superfamily member 10)
- TNFSF13 (TNF superfamily member 13)
- TNFSF13B (TNF superfamily member 13b)
- TOMM40 (translocase of outer mitochondrial membrane 40)
- TREX1 (three prime repair exonuclease 1)
- UBB (ubiquitin B)
- USP6 (ubiquitin specific peptidase 6)
- XRCC5 (X-ray repair cross complementing 5)
